A BAND
Homo sapiens, Enrichr library COMPARTMENTS Curated 2025

Set type: proteins located in a subcellular compartment
Resource: https://compartments.jensenlab.org/Search

Genes (24):
MYBPC3, MYBPC2, MYL7, KLHL40, OBSL1, TRIM63, PPP1R12A, MYOM2, OBSCN, MYL3, MYOM3, SMPX, ANK2, KLHL41, MYBPH, MYL4, TTR, MYBPC1, PPP1R12B, ANK1, PPP2R5A, MYOM1, LMOD3, ATP2A1
